# invasive growth in response to glucose limitation

Organism: Saccharomyces cerevisiae S288C
Source: Gene Ontology annotations
Aspect: biological process
Evidence codes: IDA direct assay; IEA electronic annotation; IGI genetic interaction; IMP mutant phenotype; IPI physical interaction

A growth pattern exhibited by budding haploid cells under certain growth conditions, in which cells retain the typical axial budding pattern of haploids, but become elongated and fail to separate after division; during growth on a solid substrate, this results in penetration of cells into the agar medium. An example of this process is found in Saccharomyces cerevisiae.

Genes annotated directly (43):
- DIA2 (DNA-binding SCF ubiquitin ligase subunit DIA2): involved in, IGI with FLO11 PMID:11063681
- GAL83 (Gal83p): involved in, IMP PMID:12556493; IEA
- POF1 (nicotinamide-nucleotide adenylyltransferase): involved in, IGI with KSS1 PMID:21460040
- DIA1 (Dia1p): involved in, IGI with FLO11 PMID:11063681
- RXT2 (Rxt2p): involved in, IMP PMID:10628851
- UBA4 (Uba4p): involved in, IGI with STE20 PMID:14551258; IMP PMID:14551258
- RGA1 (GTPase-activating protein RGA1): involved in, IPI with CDC42 PMID:7498791
- FLO11 (Flo11p): involved in, IMP PMID:12150916; IMP PMID:19087208; IMP PMID:8710886
- STE4 (G protein subunit beta): involved in, IMP PMID:15192700
- TMN3 (Tmn3p): involved in, IMP PMID:18178563
- FLO10 (Flo10p): involved in, IMP PMID:11027318; IMP PMID:19087208
- OSH3 (oxysterol-binding protein related protein OSH3): involved in, IGI with STE12 PMID:12054531
- FUS3 (mitogen-activated serine/threonine-protein kinase FUS3): involved in, IMP PMID:10652102; IMP PMID:15620357; IMP PMID:8001818; IEA
- STE5 (Ste5p): involved in, IMP PMID:15192700
- GPR1 (Gpr1p): involved in, IMP PMID:12150916
- GPA2 (guanine nucleotide-binding protein subunit alpha): involved in, IMP PMID:12150916
- GPG1 (Gpg1p): involved in, IMP PMID:12150916
- STE7 (mitogen-activated protein kinase kinase STE7): involved in, IMP PMID:8001818; IGI with KSS1 PMID:9363895
- STE11 (mitogen-activated protein kinase kinase kinase STE11): involved in, IMP PMID:8001818
- STE20 (mitogen-activated protein kinase kinase kinase kinase STE20): involved in, IMP PMID:8001818
- ARF3 (Arf family GTPase ARF3): involved in, IMP PMID:23783029
- KSS1 (mitogen-activated serine/threonine-protein kinase KSS1): involved in, IMP PMID:8001818; IEA
- SIP2 (Sip2p): involved in, IGI with GAL83 PMID:12556493; IEA
- RIM20 (Rim20p): involved in, IMP PMID:11698381; IMP PMID:18202364
- DIA3 (putative acid phosphatase DIA3): involved in, IGI with FLO11 PMID:11063681
- GPB1 (Gpb1p): involved in, IGI with GPB2 PMID:12150916; IMP PMID:12150916
- TMN2 (Tmn2p): involved in, IMP PMID:18178563
- CDC42 (Rho family GTPase CDC42): involved in, IMP PMID:10066831
- WHI3 (mRNA-binding protein WHI3): involved in, IMP PMID:14685274
- FIG2 (Fig2p): involved in, IMP PMID:11027318
- EMP70 (Emp70p): involved in, IMP PMID:18178563
- RIM21 (Rim21p): involved in, IMP PMID:10821185
- NCS2 (Ncs2p): involved in, IMP PMID:14551258
- SNF1 (AMP-activated serine/threonine-protein kinase catalytic subunit SNF1): involved in, IMP PMID:11095711; IMP PMID:12556493
- BUD2 (GTPase-activating protein BUD2): involved in, IMP PMID:23783029
- STE12 (homeodomain family transcription factor STE12): involved in, IMP PMID:8001818
- URM1 (ubiquitin-related modifier URM1): involved in, IGI with STE20 PMID:14551258; IMP PMID:14551258
- GPB2 (Gpb2p): involved in, IGI with GPB1 PMID:12150916; IMP PMID:12150916
- DSE1 (Dse1p): involved in, IMP PMID:19820940
- PTP1 (tyrosine protein phosphatase PTP1): involved in, IMP PMID:21460040
- TPK2 (cAMP-dependent protein kinase catalytic subunit TPK2): involved in, IMP PMID:12150916
- SPT3 (transcriptional regulator SPT3): involved in, IDA PMID:12072450
- TEC1 (Tec1p): involved in, IMP PMID:12455687

Identifier: GO:0001403
Parent terms: is a invasive filamentous growth
